Curated gene-disease associations, Comparative Toxicogenomics Database
Organism: Homo sapiens

Three M Syndrome 2: OBSL1 (OMIM 612921)
Thrombasthenia: ITGA2B (OMIM 273800); ITGB3 (PMID 1371279, 1602006)
Thrombasthenia-Thrombocytopenia, Hereditary: GFI1B (OMIM 187900)
Thrombocytopenia 1: WAS (OMIM 313900)
Thrombocytopenia 3: FYB1 (OMIM 273900)
Thrombocytopenia 4: CYCS (OMIM 612004)
Thrombocytopenia, Neonatal Alloimmune: ITGB3 (PMID 2257303, 7694683)
Thrombocytopenia, Platelet Dysfunction, Hemolysis, and Imbalanced Globin Synthesis: GATA1 (OMIM 314050)
Thrombophilia Due To Elevated Histidine-Rich Glycoprotein: HRG (OMIM 613116)
Thrombophilia due to Activated Protein C Resistance: F5 (OMIM 188055)
Thrombophilia due to Thrombomodulin Defect: THBD (OMIM 614486)
Thrombophilia, Hereditary, Due To Protein S Deficiency, Autosomal Dominant: PROS1 (OMIM 612336)
Thrombophilia, Hereditary, Due To Protein S Deficiency, Autosomal Recessive: PROS1 (OMIM 614514)
Thrombophilia, X-Linked, Due To Factor Ix Defect: F9 (OMIM 300807)
Thrombophilia, hereditary: F5 (PMID 9136971)
Thrombotic Microangiopathies: ADAMTS13 (PMID 14625834, 16388419); VEGFA (PMID 22808199)
Thymic epithelial tumor: GTF2I (PMID 24974848)
Thymus Neoplasms: CD274 (PMID 28736328); HNF1B (PMID 39887605); TRP53 (PMID 10850423)
Thyroid Carcinoma, Anaplastic: SOD2 (PMID 15887859)
Thyroid Dyshormonogenesis 1: SLC5A5 (OMIM 274400)
Thyroid Dyshormonogenesis 2A: TPO (OMIM 274500)
Thyroid Dyshormonogenesis 3: TG (OMIM 274700)
Thyroid Dyshormonogenesis 4: IYD (OMIM 274800)
Thyroid Dyshormonogenesis 5: DUOXA2 (OMIM 274900)
Thyroid Dyshormonogenesis 6: DUOX2 (OMIM 607200)
Thyroid Hormone Metabolism, Abnormal: SECISBP2 (PMID 19602558)
Thyroid Hormone Resistance Syndrome: THRB (PMID 10660344, 9349583); TRHR (PMID 9141550)
Thyroid Hormone Resistance, Generalized, Autosomal Dominant: THRB (OMIM 188570)
Thyroid Hormone Resistance, Generalized, Autosomal Recessive: THRB (OMIM 274300)
Thyroid Hormone Resistance, Selective Pituitary: THRB (OMIM 145650)
Thyroid cancer, Hurthle cell: NDUFA13 (OMIM 607464)
Thyroid cancer, medullary: RET (PMID 7915165)
Thyrotoxicosis: MTHFR (PMID 18941937); TSHR (PMID 9062474)
Tic Disorders: DRD4 (PMID 20731709); SLC6A3 (PMID 19120712)
Tick-Borne Diseases: RAPGEF3 (PMID 24218580)
Tics: SNAP25 (PMID 17023870)
Tietz syndrome: MITF (OMIM 103500)
Tight skin contracture syndrome, lethal: ZMPSTE24 (OMIM 275210)
Timothy syndrome: CACNA1C (PMID 15454078)
Tinnitus: IFNA2 (PMID 15951019); RNR1 (PMID 15141753)
